# positive regulation of tyrosinase activity (GO:0032773)

Organism: Mus musculus
Source: miEAA, GO Annotations indirect mature

microRNAs (9):
- mmu-miR-466m-3p
- mmu-miR-466c-3p
- mmu-miR-466o-3p
- mmu-miR-1b-5p
- mmu-miR-466f-3p
- mmu-miR-15a-5p
- mmu-miR-466p-3p
- mmu-miR-466b-3p
- mmu-miR-124-3p
